Renal agenesis
Homo sapiens, Enrichr library Jensen DISEASES

Set type: genes associated with a disease
Resource: http://diseases.jensenlab.org/

Genes (27):
ANOS1, CTU2, CYP26B1, ETV5, EYA1, FGF10, FGF8, FMN1, FRAS1, FREM1, FREM2, FREM3, GDNF, GFRA1, HOXA2, HOXD11, HS2ST1, HS6ST1, LHX1, PROK2, PROKR2, RET, SALL1, SATB2, SIX1,
SIX5, WNT11
